# bud dilation involved in lung branching

Organism: Mus musculus
Source: Gene Ontology annotations
Aspect: biological process
Evidence codes: ISO sequence orthology

The process in which a bud in the lung increases radially.

Genes annotated directly (1):
- Bmp4 (bone morphogenetic protein 4): acts upstream of or within, ISO PMID:8674409

Identifier: GO:0060503
Synonyms: bud expansion
Parent terms: is a axis elongation; part of epithelial tube branching involved in lung morphogenesis
